negative regulation of phosphatase activity (GO:0010923)
Danio rerio, FishEnrichr library GO Biological Process 2018

Set type: genes annotated to a Gene Ontology biological process

Genes (16):
dlg2 LOC101885790 mastl plekhf1 plekhf2 ppp1r11 ppp1r12a ppp1r12c ppp1r35 ppp1r36 ppp1r37 sh2d4a uri1 zgc:100829 zgc:92242 zmp:0000001167
